Phenotype: rod bipolar cell
Species: Danio rerio
Database: ZFIN single-gene phenotypes, by affected structure or process
Description: A bipolar neuron found in the retina and having connections with rod photoreceptor cells and neurons in the inner plexiform layer.
Identifier: ZFA:0009321
Synonyms: rod bipolar cells
Parent terms: is a ON-bipolar cell
Aspect: zebrafish anatomy

Genes whose perturbation gives this phenotype (2):
- ctbp2a (C-terminal binding protein 2a): (decreased amount) WT + MO1-ctbp2a ZDB-PUB-050201-3
- pum3 (pumilio RNA-binding family member 3): (disorganized) WT + MO1-pum3 ZDB-PUB-090330-9
